# MAFG (MAF bZIP transcription factor G)

Organism: Homo sapiens
Source: ChEA3 tissue library, circulatory
Content: genes co-expressed with the factor in samples of this tissue

Co-expressed genes (300):
AKAP17A, ANKRD11, PLK3, RELA, TOLLIP, HPS1, ACHE, TADA2B, VPS37C, MED15, MIGA2, ATG2A, FRS3, MED26, ELL, TICAM1, ZNF574, AP5Z1, DENND4B, FBRS, CSNK1D, UBE2O, NCK2, ZNF319, NCOR2,
ORAI1, STX11, RFX1, IL4I1, LTA, LENG1, KCTD13, NINJ1, SP2, SIN3B, ZNF316, DEDD2, AP3D1, PRICKLE3, NFKBIE, HGS, MIER2, LRRC56, SUPT5H, ATXN2L, PHF1, KMT2B, RIPOR1, SETD1A, CLDN15,
PPP1R10, ULK3, PPP6R1, NKIRAS2, ZFYVE28, ASB6, SNAPC4, LYSMD4, SLC26A11, PIP4P1, ZNF865, CSRNP1, PPP1R15A, GDF15, CLCN7, ZFPM1, TMEM217, GRINA, ZDHHC18, SLC9A1, MAP3K10, CEP170B, OVGP1, ZNF598, SRC,
EMC6, MYO9B, OSGIN1, FLT3LG, CAMTA2, MBD1, SPHK1, PWWP2B, FBXL12, ATP6V0C, LRSAM1, SLC37A1, EPHA2, GMEB2, CRTC2, ARL8A, VPS9D1, USP20, ARHGAP23, AP5B1, ZMIZ2, DUSP8, NAPA, MICALL1, KLHL26,
BRD1, MGRN1, ZNF142, TBKBP1, STRN4, CBARP, PTPN23, RHBDF2, CDKN1A, EHD1, GPN2, TEN1-CDK3, PTPN1, MAFK, GTPBP1, ZYX, IER2, TBC1D10B, STK40, PEAR1, CCDC120, INPP5E, CH507-9B2.1, ZSWIM4, RAPGEFL1,
ZC3H3, STX4, INF2, TRAPPC14, SPHK2, FAM110A, ZNF512B, ZDHHC8, RHBDD3, ZNF628, FOXO3B, DPP9, ZNF692, PLEKHM2, COASY, SHFL, SLC9A5, FHIP2B, STX1A, COG1, BAHD1, GET4, RAB11FIP3, TOX2, LRCH4,
EIF1, CACNA2D4, WBP2, ZBTB7B, RAI1, UBALD2, SLC25A28, HDAC10, TMEM259, LIME1, ATG4D, CC2D1A, RHBDF1, TMEM51, RAB11FIP5, KLC2, ZSWIM9, PIDD1, ZFP41, TPRA1, CIZ1, ZNF517, SCAF1, ZNF653, GRN,
MCOLN1, KDM6B, ZNF707, RPAP1, SCAMP4, WDR24, SELENOO, MEF2D, SLC10A3, PITPNA, MAPK7, CCDC97, SLC38A12, DAGLA, VAC14, NOC2LP1, AOC2, MARK4, SGTA, STARD10, PI4K2A, USP36, FHIP1B, ADGRG1, MAP2K7,
LIN37, DTX2, ARPC5L, TBC1D25, REXO1, SPNS1, CDK11A, TEPSIN, LZTS2, MED25, ABCC10, NDOR1, IDUA, IRF7, C22orf23, PEX39, FHL3, GAPDHP45, RARA, NCBP2AS2, PISD, CMTM7, CDK2AP2, ADPRS, CIC,
SLC8B1, PRMT2IP, ZNF335, GMIP, RBCK1, CEL, SYMPK, PLOD3, SHISA5, TOR2A, ZNF710, MYPOP, MTSS2, NLGN3, CHERP, TUSC2, AC005077.14, PHLDA2, SPPL2B, PXN, DUSP8P5, DGAT1, KRTAP5-2, SLC15A3, RP11-274B21.2,
PPAN-P2RY11, C19orf47, ATP6AP1, CCNK, PRCC, BRPF3, LTB4R2, TRIM26, TFPT, MAP7D1, BCORL1, BCAN, XAB2, RP11-330H6.5, KAT2A, TMEM11, BBC3, ZFP92, GAK, MON1A, CBX4, NHSL3, IRAK2, SLC66A1, TMEM115,
FAAH, ATP6V1F, IQCE, FOXO6, DHX58, JUN, MBOAT7, GNPTG, LPAR2, SIRT7, SESN2, RPL13AP20, FLYWCH1, ST3GAL3, ZSWIM8, PRKD2, GPANK1, PDLIM4, CCDC137, ZNF777, SMDT1, ZBTB45, ZFHX2, TRAF1, CHKB-CPT1B
